Organism: Homo sapiens
Source: Probes & Drugs

Targets (10):
- MNAT1 (MNAT1 component of CDK activating kinase): biochemical pActivity 6.04
- CDK2 (cyclin dependent kinase 2): biochemical pActivity 5.47
- CCNK (cyclin K): biochemical pActivity 6.63
- CCNA2 (cyclin A2): biochemical pActivity 5.47
- CCNH (cyclin H): biochemical pActivity 6.04
- CDK7 (cyclin dependent kinase 7): biochemical pActivity 6.04
- CDK12 (cyclin dependent kinase 12): covalent; biochemical pActivity 6.64
- CDK9 (cyclin dependent kinase 9): biochemical pActivity 6.28
- CCNT1 (cyclin T1): biochemical pActivity 6.28
- CDK13 (cyclin dependent kinase 13): biochemical pActivity 6.1

Compound: PD224601
